Multiple Primary Neoplasms
Rattus norvegicus, Rat Genome Database disease ontology annotations

Two or more abnormal growths of tissue occurring simultaneously and presumed to be of separate origin. The neoplasms may be histologically the same or different, and may be found in the same or different sites.

Identifier: DOID:9001030
Synonyms: multiple primary neoplasm; Synchronous Multiple Primary Neoplasms; Synchronous Neoplasm; synchronous neoplasms
Parent terms: is a disease of cellular proliferation
Child terms with annotated genes: Cowden syndrome 1 (5); tuberous sclerosis (11); multiple endocrine neoplasia (15)
Evidence codes: ISO sequence orthology

Genes annotated directly (2):
- Dnmt3b (DNA methyltransferase 3 beta): treatment, ISO PMID:22009713
- Mlh1 (mutL homolog 1): ISO PMID:8829664

Further genes annotated to more specific terms (31):
Alk Bmp4 Cdc73 Cdkn1b Cdkn1b<we> Egfr Eif4ebp1 Esr2 Fgf2 Fgfr2 Flna Ghrl Ghsr Ifng Klln Men1 Mmp9 Ntrk1 Pi4ka Pik3ca Plcg1 Prlr Pten Ret Robo3
Sdha Stk11 Tgfbr2 Tsc1 Tsc2 Vhl
